# unidimensional cell growth

Organism: Mus musculus
Source: Gene Ontology annotations
Aspect: biological process
Evidence codes: IDA direct assay; IEA electronic annotation; IMP mutant phenotype; ISO sequence orthology; ISS sequence or structural similarity

The process in which a cell irreversibly increases in size in one [spatial] dimension or along one axis, resulting in the morphogenesis of the cell.

Genes annotated directly (3):
- Bin3 (bridging integrator 3): involved in, ISS; IEA; ISO
- Cadm1 (cell adhesion molecule 1): acts upstream of or within, IMP (occurs in sperm; occurs in testis) PMID:18055550
- Epb41l5 (erythrocyte membrane protein band 4.1 like 5): acts upstream of or within, IDA PMID:20103536

Further genes annotated to more specific terms (1):
Edn2

Identifier: GO:0009826
Synonyms: cell growth along one axis; cell growth in one dimension; cell morphogenesis by unidimensional growth; polar cell growth; polarized cell growth
Parent terms: is a cell morphogenesis; is a cell growth; is a developmental growth involved in morphogenesis
Child terms with annotated genes: cell tip growth (1)
